Glt28d2
Mus musculus, miEAA, miRTarBase mature

microRNAs (11):
- mmu-miR-129-1-3p
- mmu-miR-129-2-3p
- mmu-miR-3085-3p
- mmu-miR-3108-5p
- mmu-miR-880-3p
- mmu-miR-196b-5p
- mmu-miR-196a-5p
- mmu-miR-3100-5p
- mmu-miR-216b-5p
- mmu-miR-1839-5p
- mmu-miR-3064-5p
